Organism: Homo sapiens
Source: DIANA-TarBase v9

Targets supported by HITS-CLIP (1):
- GAP43 (growth associated protein 43)

microRNA: hsa-miR-6727-3p
